# protein localization to mitochondrion

Organism: Gallus gallus
Source: Gene Ontology annotations
Aspect: biological process
Evidence codes: IBA biological aspect of ancestor; IEA electronic annotation

A process in which a protein is transported to, or maintained in, a location within the mitochondrion.

Genes annotated directly (1):
- DNAJA1 (DnaJ heat shock protein family (Hsp40) member A1): involved in, IBA; IEA

Genes annotated directly: involved in, IEA (13):
A0A8V0XF68, EIF2AK1, FBXO7, FKBP8, IMMP2L, MARCHF5, MTCH2, PARK2, PINK1, RALA, SARM1, TOMM20, TRABD

Genes annotated directly: involved in, IBA (4):
- PMPCA (peptidase, mitochondrial processing alpha subunit)
- PMPCB (peptidase, mitochondrial processing subunit beta)
- TOMM34 (translocase of outer mitochondrial membrane 34)
- UQCRC1 (ubiquinol-cytochrome c reductase core protein 1)

Further genes annotated to more specific terms (22):
MTX3, TOMM7, MAIP1, DNAJC15, A0A8V0YYD2, BCS1L, TIMM17B, TIMM21, SAMM50, MTCH1, TIMM44, TOMM22, TOMM40L, ROMO1, COX18, OXA1L, HSPA4, TOMM70, LOC121108872, DNLZ, TIMM23, GRPEL2

Identifier: GO:0070585
Synonyms: protein localisation in mitochondrion; protein localization in mitochondrion
Parent terms: is a protein localization to organelle
Child terms with annotated genes: protein import into mitochondrial matrix (17); protein insertion into mitochondrial membrane (8); maintenance of protein location in mitochondrion (1); alpha helical protein insertion into mitochondrial outer membrane (2)
